# SIX6 (SIX homeobox 6)

Organism: Homo sapiens
Source: ChEA3 tissue library, endocrine glands
Content: genes co-expressed with the factor in samples of this tissue

Co-expressed genes (300):
UGT2B28 LACRT LALBA CALML5 RPL7P3 CKM C6orf58 IRX1 RP11-350D17.3 MYL11 CRISP3 MYH7 MYH2 MYH8 NEB ZG16B BPIFB2 AZGP1 SPDEF PIP PRR27 XIRP1 DMBT1 MYOM2 PYGM
BMPR1AP1 TCAP KLHL41 OBSCN LRRC26 OR5P3 TTN MYL1 AC005086.3 KBTBD13 CA3 JPH2 ACTA1 CASQ2 CFTR RPL3L AC073850.6 TXLNB SNRPGP4 MYOM1 MB RP11-766F14.2 KRT23 LDB3 PDLIM3
PPP1R3A SCN7A RP5-1092L12.2 PIGR HSPB3 EIF1AD FGF6 MUC7 CAPN6 PADI2 CTD-2146O16.1 MYO18B PERM1 KLHL40 OR5P2 RP1-169K13.3 RP11-250H24.6 RHCG OR5P4P RP11-494M8.1 SALL4P7 FOXI1 RP11-1042B17.2 SMCO1 DEFA1
CALML6 FMO6P FAM3D CH17-472G23.4 EEF1B2P8 RYR1 ZP2 KERA NT5C1A KRT4 LRRC30 H4C6 OR5G3 CILP ASB5 PAX7 RYR3 PRH2 CAV3 CASQ1 AP000925.2 RP11-744O11.2 CACNA1S MYOZ2 SMYD1
HJV SPCS1 GPR137C ELF5 TNNC2 RP11-479I16.2 ATP2A1 TNNC1 LMOD2 RP11-1029M24.4 ALPI SGCA CSRP3 RP1-206D15.5 VGLL2 COL1A2 H4C13 EHF LAMA2 APOLD1 SLC12A2 ZNF106 FBXO40 MYH3 MYOM3
MUC5B KRT31 RP11-792A8.3 FOXN4 ANKRD2 SLC5A1 COL5A2 AC109631.1 CMYA5 APOBEC2 ENO3 TATDN2P3 GLRX5 TNN SRL PES1P2 NRAP GASK1A KLK1 RP11-18M17.1 MYOZ1 SETP21 FEM1A CCL28 ARHGAP10
PLIN4 LAMA3 MFAP5 RP3-425C14.6 PDE4DIP SERBP1P6 OVCH2 COL5A3 MYLK2 SNRPGP18 ATP1A2 ZFAND5 ADPRHL1 RP11-15J10.9 RP11-795J1.2 RP11-129G17.2 OLFM4 TIMM9P2 ITPRID1 RP11-430C7.2 PRODH PPP1R8P1 MYF5 AIG1P1 AC005730.2
MYBPC1 TBX15 CHRNG RP11-312B8.2 ELAPOR1 UBE2V2P4 KRT14 AC096664.2 FTH1P24 CRACR2A PROM1 ABCA6 ABCA10 TPST2P1 STYXL2 H1-3 RP11-208G20.3 H1-5 SMTNL2 MEOX1 RP11-203L2.3 BEST3 RP11-747H7.1 SUMO2P8 SSXP10
AQP7P4 RPS27P16 PDE4D ANKRD23 RP11-345I18.1 RP11-107E21.1 PCNT FOXO3 DMD RP11-182I10.2 SYNPO2 SDAD1P4 COL15A1 AGBL1 COL5A1 NDUFB5P2 H2AC21 PELI2 COL6A3 CKMT2 NFIB MPZ PPP1R12B CDHR5 TATDN2P2
THBS4 ABRA TBC1D8 H1-2 CHRM3 ZBTB16 AC008759.1 SLC1A6 MAP2K6 MYL3 AQP7P2 RP11-777F6.3 H2AC20 ACSL1 CHODL JPH1 TNXB TMOD4 CHPT1 IL36A KRT13 BHLHA15 CSPG4 ATP6V1B1 CEACAM7
ZSWIM1 ANK2 CNTNAP3P2 EBF1 TFCP2L1 PPEF2 GAS1 DCLK1 TRIM54 CTD-2275D10.2 ELN WNK2 PDK4 ANKRD36C CLCP1 GS1-115G20.2 COL21A1 RNF115 ASCL3 USP17L4 APOA4 RP11-666F17.2 RP3-509L4.3 LOC100421166 AL590762.10
SDHAP2 NET1 HMCN2 SCN4A SPTB PCDH18 AQP7P5 KCNA6 MRPL57P8 RP11-481L19.2 PDGFRA COX6A2 TMEM38A RP11-340C20.3 SMPX SORBS1 RAB37 GRIN1 BARX2 AC096921.2 IDH2 KLF9 ABCA9 AC007677.2 PIK3R1
